AKAIN1
Homo sapiens, miEAA, miRTarBase mature

microRNAs (13):
- hsa-miR-215-3p
- hsa-miR-6773-3p
- hsa-miR-3941
- hsa-miR-603
- hsa-miR-3177-5p
- hsa-miR-362-3p
- hsa-miR-4789-3p
- hsa-miR-335-5p
- hsa-miR-668-3p
- hsa-miR-5589-3p
- hsa-miR-8485
- hsa-miR-329-3p
- hsa-miR-3675-3p
